# integrin alpha3-beta1 complex

Organism: Gallus gallus
Source: Gene Ontology annotations
Aspect: cellular component
Evidence codes: IEA electronic annotation

An integrin complex that comprises one alpha3 subunit and one beta1 subunit.

Genes annotated directly (2):
- ITGA3 (integrin subunit alpha 3): part of, IEA
- ITGB1 (integrin subunit beta 1): part of, IEA

Identifier: GO:0034667
Synonyms: alpha3-beta1 integrin complex; VLA-3 complex
Parent terms: is a integrin complex
